Organism: Homo sapiens
Source: Harmonizome dataset DisGeNET Gene-Phenotype Associations
Set type: phenotype
Association: gene-phenotype associations curated from genetic association studies
Measurement: genetic association by data aggregation from genome-wide association and other genetic association studies

Genes (1468):
FDXR, MC2R, MAP3K7, GOLGB1, SLC22A1, PDIA2, EHMT1, CRYGD, KCNJ3, S1PR3, MVD, ENOSF1, TRPA1, MAPK7, PRG4, CXCL10, MFN2, MOK, HSPG2, AP3B1, GRIA1, CCL7, CDK4, KLF5, HTR2C,
HLA-DRB1, SFRP2, ELK3, KCNK2, PIP4K2C, TRIP12, C4BPA, FMR1, SIGLEC7, PRPS1, TP53INP2, SEC23A, CD40LG, CD46, HOMER1, LGMN, REG3A, LGALS3, ZNF35, NPFFR1, ADRA1A, TBX1, EDNRA, HBEGF, TAOK3,
FTH1, HDAC9, GAD1, CPAP, TP53, TNFRSF1A, MTCL1, RAP1A, BDKRB2, MOG, TFCP2, PLAT, GMDS, YWHAZ, KCNK13, LIF, C9orf72, SOAT1, MMP24, PAEP, LAMC2, CAT, USP5, NRG1, CHST3,
GPR42, ACADVL, PRKCB, P2RY1, TMEM97, CXCR3, PLB1, PLA2G1B, PELI1, CPA3, CLCN7, TGFB1, MED12, CCK, DRD4, SLC30A3, SPR, PIEZO2, SLMAP, SCN11A, STS, TPO, DAGLA, RYR1, MSC,
WNT3A, NIPSNAP1, CD274, WT1, NALCN, TST, CSF1, PLAG1, SLC12A5, SLC6A8, BCL6, GALR2, IL4, MRGPRX3, LRP2, ANXA5, ERCC8, HNRNPA1, PYY, GNG7, SIK1, FSCN1, GDNF, NOS1, ABCC4,
CTSS, ANO1, TXNRD2, HCN1, LZTR1, EPHA7, LCTL, CCR8, CCKBR, SLC35G1, NME2, MDH2, SP4, FDPS, GRIN1, TRAF6, CASKIN1, MBTPS1, TBC1D9, FES, CD163, IRF4, ADORA2A, TSLP, COQ7,
TTK, GPR171, MTOR, CPSF4, GH1, CSF2, CRX, UMOD, UPK3A, PON1, LOC102724971, CALCA, ACSS2, RTN3, NFATC1, TNFSF15, PRTN3, ADRB1, MAP6, NPR1, ZC4H2, HOGA1, PLS3, ADAM10, SQSTM1,
THBS4, KNG1, IL1RN, PNKP, DAGLB, ACD, HGF, TNFSF14, CCR2, MAGI1, WWP2, GUCY2C, ARHGEF10, SPX, ANGPT1, PPARA, SKP2, PRKD1, TNPO1, PSG5, SCN3A, IL1R1, DST, F3, PTGER4,
RHBDF2, NT5C2, PSMC5, ACR, VIP, KCNT1, SPHK2, ST3GAL4, ANO3, RUNX2, DUSP1, BMS1, LGR6, BRS3, GJB2, S1PR1, NBN, TRPV4, IL17RD, CCRL2, GHRH, SMG1, FN1, CTSL, VSNL1,
ALCAM, FOXM1, GRM8, REEP2, RARB, SMARCB1, NFKBIA, SERPINA3, HMGB1, AMY1A, TLR4, ACACA, USO1, KLK3, RET, AIM2, UGT2B7, TFPI, REG1A, CALM2, TSKU, HOXD1, TPSD1, ADCYAP1, PCNA,
PLA2G15, MAPT, MC1R, AR, SMS, PEG10, PCLAF, FLRT3, PIP5K1C, ARC, PANX1, TNFRSF11B, KLKB1, USE1, DUSP2, RPS21, NTRK1, CTNNB1, MBD1, OPRL1, IL18RAP, GAD2, IL7, SLC6A4, GLS2,
CORO7, FUS, CANX, TBK1, TEK, CHRNA4, VIM, CACNG2, CYB561D2, THBD, SH2B2, AGRP, KY, HSPA4, RECQL4, PTGS2, VCAM1, NTN1, AVP, NPBWR1, HSP90AA1, VCP, TCP1, CCL4L2, SLC6A3,
CTNND1, PYCARD, S100A8, GLT8D1, CYP2E1, ACOT7, ATAT1, ACLY, TLR2, PRSS1, IL27, PCSK1N, TYMS, ANXA11, TACR3, PRB1, SGSM3, PIK3CB, RB1, PCYT1A, IGF1R, AGT, CCNF, CNR2, SLC6A1,
TWIST1, MAP2K7, PRRT2, CNR1, ADK, CRLF1, CD68, LYZ, CTSK, P2RX1, ITIH4, SPEN, GRM7, NLGN2, CRH, SFN, CILP, HABP2, PDCD1, SCARA3, CFTR, ASIC1, TRIM21, TLX3, GRM2,
ACTBL2, TAL1, JUN, COL17A1, ERBB2, ELANE, TMEM100, PGPEP1, MGLL, ARRB2, CSF3, TIMP2, KDR, FPR1, ZBTB20, LRIT1, P2RX2, NFE2, CXCR4, ATP12A, TRAM1, F2RL1, SHANK3, L1CAM, LGI1,
RTL1, GLP1R, OPN1MW, ICAM3, NTSR1, SCN10A, SMIM20, DPT, BGN, BID, CALB2, NRM, DPEP1, BMP2, BLOC1S2, EPHB1, PIM1, CNBP, AKR1B1, GPRC6A, IFNA1, MEFV, NFE2L2, MBP, TFF1,
IL17D, CHMP2B, IL18R1, HSPA8, AQP4, TWSG1, PRL, GPR35, METTL9, GALNT3, DNM2, KRIT1, NEK1, UBQLN2, LPA, NTRK2, SH3BP2, FCGR1A, TRPM8, CHGA, KLK5, ADORA1, NOS2, ATN1, PTHLH,
PIK3CA, NKTR, EPHA4, SGK3, TAC1, JPT1, NR1H2, STK11, CXCL11, TLR3, CYP2D6, ADAMTS2, NLN, EGFR, DLG4, MAS1L, COL5A3, EGR1, TNFSF11, LTA, SIRT1, FGL1, OGN, CD38, CALCR,
SMAD2, IL33, IL22, HLA-B, PAPOLA, MAX, COL11A2, CST3, ENPP2, ATF5, NT5E, MME, USP9X, ASIC2, PON3, UBE2I, IFNA13, ANXA10, RIDA, CPOX, CD40, ABR, HTT, GEN1, FOSB,
MAPK1, MUM1, HP, NLRP3, AHR, DNER, ANTXR2, SIVA1, CCDC8, BDKRB1, CAMK2A, GRN, HAL, DESI1, AMBP, AZIN2, GRP, CUX1, FTSJ1, FOXC1, GLE1, IRS1, GFAP, ALKBH1, NPR3,
AQP1, BCL2, CCDC6, LRRFIP1, CCL5, DAO, RPS27, MFAP3, EIF2AK2, SMCP, ABCC6, NXF1, MARS1, TRPV1, ABHD16A, CACHD1, CROT, CACNA1E, SCLY, ROR2, PFN1, SCN9A, CXCR6, RAB3D, TRPM2,
CSF1R, APLNR, LSS, DNMT3B, CYP2B6, ROM1, PPARGC1A, HRC, RARRES2, CAV3, PTK2B, UBE2Z, TIMP1, BLTP1, SLC17A9, COMP, REN, CX3CR1, IFNB1, SULT4A1, PSPH, PPIG, IGFBP1, TMPRSS6, ALK,
PTPN6, CREB1, FABP5, HCRTR1, CHTOP, PANK2, IL2, ANXA1, ERAS, APP, SGSH, SETD2, NOL3, PROK2, FFAR1, MRGPRX2, PIP, NMUR2, OR2AG1, KLF6, P2RX4, FOS, MGP, CPM, GFER,
SELENOI, ANGPT2, SHANK2, AHSG, SERPINA6, GRM3, ENO1, CRTC1, APEX1, ARSD, MAP3K8, LPAR5, CYP19A1, PRNP, MRGPRX1, MPO, RPTOR, ACHE, NOX4, PRKAA1, CXCL8, ADCY1, LTBP3, RAB23, RAB7A,
PPP1R9A, STXBP3, MMP3, MRGPRX4, ATPSCKMT, SLC17A7, MOCOS, CTSG, DUSP6, TET1, NPY2R, FLT3, NINJ1, WASF2, GOLPH3, MPEG1, GPR18, AVPR1A, FILIP1L, NBPF1, BCL2L11, SNRPN, ADRA2A, ARSA, DISC1,
SST, JMJD6, P2RY6, HIF1A, PPP1CB, PADI1, UNC13A, XBP1, GPR55, PER3, SSB, TGFB3, FKBP5, OPRM1, ZNF469, NF1, JTB, LTBP4, LOC102724428, CXCL12, PLXNB1, LBP, GBA3, MPZL2, MANEA,
WNK1, CDAN1, CBLIF, P2RY12, BGLAP, POMC, ICAM1, KCNK10, SMN2, CTRL, FOLH1, IL17A, CSTA, GFRA3, OAT, GAP43, ACTG1, ZFHX2, CD34, HCN3, CNTN2, SCG2, CARM1, PKD2L1, HCRT,
DNMT3A, GRIN2B, HCN2, STAR, RSPH1, THBS1, CHRM3, ASAP2, FGF23, ZMIZ1, F2R, SEPTIN9, PRDM6, FABP7, SPAG9, LEPR, MT-CO2, ADCYAP1R1, AKT1, ZAP70, PTPN5, CCL4, NLGN1, ELF3, PLCB1,
HTR1A, CALR, APOE, CRK, COL9A3, KIFBP, TTR, MB, HSD11B1, LPIN1, GRIN2A, CDK5, BMP1, GRIA2, ERBB4, GPR151, AGO2, ENPEP, NARS1, SAMD4A, GCG, SLC52A1, NHS, TG, NME1-NME2,
AIP, CYP2C9, BMAL1, GNB3, MECP2, NDUFS3, SNRPG, NGF, CNTN1, RHAG, CRHBP, SCN4A, NTS, PRKG1, FKBP4, CNTNAP1, VIPR1, ANPEP, TKTL1, KRT10, MMP8, SMR3A, BSND, MARCHF1, MAPK14,
OXT, MSMB, INPP5J, OPA3, ATF7IP, LPAR3, SIGMAR1, CCL3, SCN2A, MTNR1B, ACE, TAF15, FAS, LAMA3, SMIM10L2B, PPP5C, KCNS1, CPN1, GLRA1, SGMS2, TARDBP, TCEA1, GDE1, FOXP3, VEGFA,
ESRRB, TIMD4, WNT5A, OXTR, SFSWAP, PRDX2, CINP, PADI4, PPP1R2C, GPR34, CXCL13, ADRA1D, POLDIP2, GPT, NGFR, S1PR2, CAMKMT, ZFTRAF1, GPR65, RAMP1, CHI3L1, HTR1B, AOC2, LOC101060233, SMIM10L2A,
JAK2, SHCBP1, RUNX1, RFFL, TJP1, INS, HINT1, TRPC5, CNTN3, CACNA2D3, DRD2, ANG, PRAP1, CCL11, RETN, CPS1, SOD1, MAPKAP1, TSC1, IGF1, BCKDHA, LIG3, MMEL1, REST, PAX6,
PER2, LBR, IL1A, TRAP1, GPI, ADRB2, WAS, PSPN, GGTLC1, ABCC2, TESC, PDE4A, TP63, SLC67A1, NPEPPS, SEC14L2, AKT2, SLC26A4, TH, STAT6, CHM, SEPHS1, OPN4, PTPN1, KCNA2,
IL6, F10, MAOB, ADM, KLRK1, CARS2, MTHFR, APLN, PTGER3, LPAR2, MGAT1, DGCR2, GLO1, SLC6A9, P2RX7, CASZ1, ACTG2, EREG, EBPL, LRG1, CAMP, ASAP1, PRCP, UTS2R, ASPSCR1,
RAB8A, THOP1, SERPINI2, CSH2, CD79A, LPCAT2, IDUA, CCHCR1, ALOX5, NSF, COL1A2, RO60, SCN1A, ALOX15, MFAP1, IKBKB, CPEB1, SLA2, UCHL1, NPVF, TCL1A, PRPF31, ABCB6, TMED7-TICAM2, BCAR1,
ARL2BP, AMY1B, SELENOP, TGFBI, ARSI, GJA1, KRT7, IL17F, KCNJ6, CCL1, IL5, PPT1, LORICRIN, CSE1L, SLC2A1, NACC2, IDO1, NDUFS2, MMP1, TAP2, S100B, TLR5, PSIP1, GLA, C5AR2,
TRAF3IP2, CSNK1D, SLC5A7, ATL3, DLG3, PLA2G4A, GFRA2, NR3C1, COL5A1, GSTP1, SLC9A6, NR3C2, ETFA, S100A12, JUNB, KDM6B, RELA, SPINK1, SLIT2, MINDY4, DHX40, EIF4E, LAT2, MAT2B, SCD,
MCIDAS, DHDDS, EHD2, GAL, P2RY2, PLXNB2, EDNRB, GGTA1, EGF, NPY, GRHL3, DCLRE1B, CAPG, SMAD3, PRDM12, NPFFR2, TFRC, PHLDA2, GAL3ST1, LEP, ABLIM3, ADAM17, OPTN, ESR2, DPP4,
PTF1A, NCS1, HBB, LDHA, FAAH, MAPK3, COL2A1, AOC3, NANS, MAVS, PTEN, SOD2, PTGES, FHL5, IFNA2, ARHGEF7, CALM3, NOS3, GP1BA, PDXK, CXCL2, CADM3, SOCS3, SYN2, HTR3B,
FLNB, PSEN2, SORT1, IMPACT, SLC40A1, COMT, DPYSL2, DDX53, AGER, SELENBP1, SUCLA2, GSK3B, REM1, CHEK2, PDPN, OPRD1, SETMAR, LOC102724197, LYNX1, HRH1, GRAP2, TM7SF2, POC1A, SIX1, ATP1A2,
ATP2B2, KCNK3, TERF1, MYB, VDAC1, ACP3, MIA, HTR2A, TTN, CIP2A, EPO, HPS1, CCL2, SETD7, NGLY1, TBCA, IL2RB, SLC12A4, MAPK8, KRT17, OPN1MW2, RNF19A, P2RX3, CYP3A4, TLR7,
HRH4, SMN1, GJB1, SERPINE1, RGS4, PON2, GRK2, FIG4, RASA1, MATR3, PSAT1, SLA, CXCR2, RENBP, AMH, IL10, PDE5A, PTH, CARD14, PSEN1, SLC9A1, STAT3, SPINT2, DAB1, CSAD,
COMMD3, KRT6A, ADRA2C, CALM1, SLC12A2, ASIC3, CISH, EDN1, CD14, EPHB2, ITSN2, KCNK9, CCR5, PGF, TCF21, ASRGL1, SPTBN1, ABO, MYDGF, IGFALS, SLC22A4, CRP, HMOX1, DRD3, TYRP1,
ITGB1, MPI, SPNS1, MTPAP, TACR1, CIRBP, IL24, TNFRSF1B, SYT1, PRF1, DNMT1, TCF3, HCLS1, SKAP2, BPIFA2, VDR, CEP43, OTC, PAK3, OXER1, IRAK1, TAT, PRKCD, CD160, NEFH,
CCL22, P4HB, NPFF, HIPK2, DUT, AIF1, SHBG, MAOA, VPS51, PMCH, PENK, RBM8A, KHSRP, DDR1, KLRC4-KLRK1, QRFP, TNFAIP6, MCC, COX5A, HDAC2, CHCHD10, IDE, CSH1, GABBR1, CCL4L1,
SERPINA1, TRPM3, MSN, APOBEC3C, PPP1R12A, SERPINF2, STAT1, ADRA2B, CXCL1, AGTR2, LOC102723407, NLRP2, SRI, FERMT1, CHPT1, ATP7A, BAG1, RAB7B, INSRR, SRGN, RICTOR, CCT5, IFNG, ZNF143, GLI3,
CMC1, LPP, TUSC2, ABCB1, NPPB, FGF18, PRPH, HPR, DHODH, SCT, FLVCR1, SELE, MT-CO1, ACAD8, SPP1, HTR3A, ACTB, TLR8, ACKR3, PPP1R1B, COPE, SLC6A5, ACAT1, DIP2A, LOXL2,
APCDD1, POTEM, IL1B, ANK1, FKRP, SPATS2L, ERN1, TREM2, GNAQ, WDR20, SYNM, MMP13, NPS, GCH1, TXNIP, PIK3R1, LIMK1, POU2F1, MTRR, PDYN, AMPH, MRPS30, SMUG1, KCNQ2, CIB1,
AAK1, MMP9, PPP3CA, GRM5, SPESP1, ACCS, BRD2, GRPR, ACP5, CYP2C8, OPRK1, BCS1L, PPP1R9B, CASP1, GADL1, PC, GDF6, BMP7, TRH, AGA, NMNAT2, PROKR1, CLCN6, AVPR2, GNA14,
ADIPOQ, APRT, CNTNAP2, PTRH1, WDR3, IQCB1, TSPAN31, STRN4, VAPB, PPP1R1A, CYBB, NACC1, GRIN2D, PDK1, FLT4, GABPA, SERPINB2, CYLD, CFI, HSPA9, CEBPZ, ZGLP1, MZB1, CLDN2, SEMA6A,
G6PD, RGS6, PIK3CG, LTB, CAV1, DCLK3, JUND, TPH2, MATN3, SLC17A6, FANCD2, KCNMB3, FZD4, OPN1SW, NTF3, CNKSR3, PRKAB1, SNURF, HES1, RUNX3, ORAI1, SULT2A1, P2RX6, ALB, MMP2,
GNRHR, DCTN1, PYROXD1, CACNA1A, PIK3IP1, ESR1, NUDT16L1, TEX15, S100A9, FCRL3, SLC1A2, CFB, C5AR1, IL18, PSMG1, SDHD, PRKCA, PRKCE, HARS1, SELPLG, SLC14A2, TAC4, CLEC4E, AIMP2, TMED7,
MUC16, RPGR, NAAA, GRM1, CIAO3, DPYSL5, NPPA, HCRTR2, RRAD, IL21, AHSA1, ATF3, MCF2L, COL18A1, SGCA, PDAP1, FGG, MC4R, CRHR1, MAT1A, CFAP410, TRAP, ASCC1, PRKAA2, PLAU,
SMC3, NRTN, PAM, CNP, TRIM37, ATP2B3, CLTCL1, ACTN3, THBS2, IL16, RAPGEF3, PAK1, MT2A, FERMT3, B3GAT1, CLOCK, CACNA2D1, SSTR4, ADAMTS5, ATP4A, HTR7, AGXT, MEIS1, PTGS1, PDLIM5,
SIGLEC12, MUC1, IL6ST, COX8A, SLC12A3, ARL6IP1, GSR, TSPO, SLC35A1, P2RX5, TICAM2, ATXN2, ITGAM, ATXN3, PCSK6, PTPRQ, XPO1, ADAM11, TNF, SPTLC1, SNAP25, CLU, ACVR1, CCL17, MCF2L2,
KCNIP3, CX3CL1, ZIC3, PVALB, TSSK2, PTPN11, CLTC, RBM45, SEMA4C, AMY1C, CTNNBL1, MOS, PNOC, TRPV3, TRPV2, TACR2, MAN1C1, PROS1, RP9, TNFRSF10B, POSTN, KCNK18, CPT2, ROS1, STMN1,
SLC25A19, TLR9, TBPL1, SAFB, PINK1, EIF2AK1, TGFBR1, NPM1, GRM6, EEF1A2, EBI3, PIK3CD, ACOX1, BET1, CXCR1, BRCA2, TSSK1B, CCAR1, FABP1, CXCR5, NEFL, TRAIP, LGALS1, MYH9, NPAS4,
CISD3, ARTN, GORASP1, NFKB1, NMB, BPI, PGR, COL11A1, PPARG, HDAC1, ZFTA, SERPINA5, NR1I2, CALCRL, BDNF, NR0B2, DNM1L, GLI2

Gene set: Pain
An unpleasant sensation induced by noxious stimuli which are detected by NERVE ENDINGS of NOCICEPTIVE NEURONS. (Experimental Factor Ontology, EFO_0003843)
Link: https://www.disgenet.org/browser/0/1/0/C0751407
